actomyosin structure organization (GO:0031032)
Mus musculus, miEAA, GO Annotations indirect mature

microRNAs (59):
mmu-miR-297a-5p, mmu-miR-17-5p, mmu-miR-743a-3p, mmu-miR-124-3p, mmu-miR-743b-3p, mmu-miR-432, mmu-miR-329-3p, mmu-miR-362-3p, mmu-miR-692, mmu-miR-466d-5p, mmu-miR-674-5p, mmu-miR-1954, mmu-miR-330-5p, mmu-miR-3473c, mmu-miR-466k, mmu-miR-223-3p, mmu-miR-377-3p, mmu-miR-149-5p, mmu-miR-511-3p, mmu-miR-1892, mmu-miR-9-5p, mmu-miR-7b-5p, mmu-miR-24-3p, mmu-miR-301b-3p, mmu-miR-668-3p,
mmu-miR-1b-3p, mmu-miR-466l-5p, mmu-miR-129-5p, mmu-miR-582-5p, mmu-miR-136-5p, mmu-miR-1968-5p, mmu-miR-741-3p, mmu-miR-669f-3p, mmu-miR-340-5p, mmu-miR-342-3p, mmu-miR-541-5p, mmu-miR-326-3p, mmu-miR-693-3p, mmu-miR-425-5p, mmu-miR-494-3p, mmu-miR-5124a, mmu-miR-30e-5p, mmu-miR-324-3p, mmu-miR-466i-3p, mmu-miR-466i-5p, mmu-miR-19b-3p, mmu-miR-34b-5p, mmu-miR-466f, mmu-miR-203-3p, mmu-miR-1956,
mmu-miR-883b-3p, mmu-miR-190a-5p, mmu-let-7b-5p, mmu-miR-3473d, mmu-miR-141-3p, mmu-miR-1306-5p, mmu-miR-883a-3p, mmu-miR-200a-3p, mmu-miR-148a-3p
